Zbtb16 (zinc finger and BTB domain containing 16) (part 2 of 2)
Mus musculus, TFLink, small- and large-scale evidence

Targets, continued:
Hdlbp, Zcchc14, Arf2, Fam43a, Itprip, Atp6v1h, Kctd21, Spast, Asb6, H2bc12, Selenos, Pdpr, Lrpprc, Ccdc86, Dmrt1, Smpd4, Cactin, Acot13, Stt3b, Slc39a14, Disp3, Adgrl1, Dpf3, Cdkl2, Mrps23,
Nfe2l2, Cadm1, Zgrf1, Cdk1, Rnps1, Katnal1, Anxa7, Ebp, Cltc, Rab1b, Traf1, H2az2, Chchd6, Krr1, Acadvl, Itprid2, Klrb1a, Vamp4, Ccng1, Snrpe, Spc24, Son, Xtbd1, Zfp438, Hnrnpul1,
H2ax, Sox30, Ankrd12, Tpt1, Urm1, Cul2, Pate2, Hdhd3, Fam161b, Dnaaf10, Fam53c, Ruvbl1, Cfap119, Tbc1d7, Atpaf2, Slc39a7, Tasor2, Tlcd2, Pnrc2, Cep20, Ddx25, Bloc1s3, Atg16l1, Tln1, S100a3,
Hexim2, Pigyl, Ppfia1, Ppfibp1, Whamm, Gpx7, Plin3, Hnrnpa0, Slco2b1, Uaca, Cct4, Pih1d1, Rcbtb1, Usp31, Ftl1, Bzw2, Aurka, Ubtd2, Hyou1, Vamp1, Rer1, Nek2, Mcm2, Trnt1, Galnt11,
Dnajc3, Hspa14, Exosc4, Coro1a, Tm6sf1, Timm10b, Med29, Zfp142, Pum3, Rrm1, Gpkow, Mpdu1, Zwilch, Trappc2, Hoga1, Nop9, Chpf, Isca2, Whr1, Nup93, Pigq, Prepl, Ccdc150, Lcp2, Isg20l2,
Tango2, Rab33a, Med27, Rbpms, Ell, Gykl1, Swsap1, Hilpda, Rrbp1, Snx12, Rps6kb2, Ttll10, Drc3, Fsip1, Hoxd8, Rara, Spsb3, Ovol2, Mapk6, Pygo2, Zfp759, Slx1b, Cbln2, Cul3, Atp6v0d1,
Ube3a, Zdhhc9, Ice1, Mastl, Pradc1, Rtn4, Gm5941, Ptges3, Ranbp6, Dusp3, Zdhhc6, Ak2, Asb7, Ctu2, Baz1b, Reps1, Fthl17f, Rpain, Mgat4b, Spryd4, Sec22b, Pafah2, Insig1, Kiaa0100, Kpnb1,
Ehd4, Zfp473, Elavl2, Ndufb2, Arfgap2, Ralgapa1, Zfp811, Pabpc1, Enho, Mpv17l2, Nr2f6, Mief1, Rbbp7, Mcm3, Nat10, Hcfc1r1, Ssx2ip, Klf7, Mdc1, Ublcp1, Rnase12, Fbxo27, Rab7, Camk2d, Utp23,
Osgep, Ccdc47, Hdx, Mocs1, Nfkbid, Ccdc191, Tasor, Dhx38, Cyp2u1, Slc15a4, Zfp874a, Eif2s2, Tra2a, Eif5b, Atp8b4, Tmem18, Map3k2, Lpcat3, Smg8, Snx17, Il17ra, Palb2, Pdzrn3, Plk1, M6pr,
Gpn3, Tspyl1, Serac1, Zfp493, Ippk, Hsbp1, Timm23, Tgfbrap1, Setd1a, Zbtb6, Cenpf, Ppox, Rce1, Sharpin, Tut7, Thap11, Supt4a, Xpo1, Stn1, Adgre4, Twnk, Lrif1, Trim6, Dhdds, Cadps2,
Tet2, Urb2, Top1, Socs4, Trp53rkb, Zdhhc12, Zfp369, Me2, Lman2l, Gm21992, Snx11, Rabgef1, Kdm5a, Mtmr6, Klc2, Sqle, Ocel1, Sf3a3, Gtf3c6, Wdr76, Zwint, Kat6a, Uck2, Gtpbp4, Carmil1,
Mmgt1, Kmt2a, Pls3, Mat1a, Glrx2, Tmem243, Ftsj1, Fosl2, Rpl14, Fdxr, Mknk1, Timd2, Mmaa, Hacl2, Wasf2, Psen2, Cat, Dexi, Nt5m, Man1b1, Yme1l1, Fbxw2, Ciart, Alyreffm1, Timm17a,
Tigar, Dhx9, Atn1, Pfn3, Arhgap12, Anapc13, Anapc5, BC025920, Ralb, Ercc3, Adamts9, Fam90a1b, Hsd17b7, Nup43, Mgrn1, Tnik, Cip2a, Zbtb35, Dclre1a, Mga, Myo9b, Dock4, Rragc, Stxbp4, Nmnat1,
Mcm7, Thyn1, Actr2, Slc11a2, Nudc, Lztfl1, Scamp5, Hexim1, Arf1, Polr2m, Ofd1, Nkx6-2, Esyt2, Uggt2, Retsat, Srrm3, Rnft2, Zfp286, Nosip, Ccdc124, Rpp38, Hdgf, Ccdc12, Suv39h1, Rhof,
Dagla, Trap1, Bcl9, Cyld, Tmsb15l, Rab3gap2, Chaf1a, Socs2, Rac1, Snu13, Traj47, Zbed6, Zik1, Tipin, Gm20517, Atp5f1a, Brd2, Mtrex, Aasdhppt, Psmb9, Rnf20, Zdhhc3, Per2, Senp5, Eif2ak1,
Dffa, Rufy1, Gipc1, Zfp612, Hif1an, Rad9b, Ttll5, Wdr93, Rint1, Naxd, Arf3, Nasp, Mrtfa, Pold4, Pbld2, Eri3, Zswim9, Snw1, Plac8l1, Cd8b1, Lgr4, Pmpcb, Cd164, Fbxw7, Cenpa,
Snrnp40, Hspd1, Atp13a1, Ttc4, Nckipsd, Tex101, Nup54, Sun1, Elavl4, Pdrg1, Zfp574, Slc12a7, Ncaph, Prkag2, Troap, Bora, 9130213A22Rik, Mettl25, Cep162, Lypd4, Batf2, Kctd15, Luc7l2, Fcf1, Nme1,
Nars1, Aldh6a1, Sesn1, Ckap5, Ccnl2, Pex14, Foxk1, Psmc1, Ptpn18, Zc3h6, Wdcp, Tns1, Iba57, Fus, Brat1, Hnrnpk, Neu1, Usp34, Cisd2, Rpl11, Ppip5k1, Pfdn2, Fut8, Prkag1, Gramd1b,
Rbm46, Ing2, Ift80, Map3k3, Shb, Iqcc, Rpl5, Hmgcs1, Scai, Enkur, Wdr41, Prcc, Srrd, Psme4, Dach2, Hnrnpab, Ube3c, Ddx50, Cdc37, Gm43302, L3mbtl2, Add1, Mlec, Faf1, Relch,
Mcee, Dscc1, Ap4m1, Nadk2, Abhd2, Uba1, Gins2, Dda1, Ptpn21, Herc1, Dyrk1b, Pop4, Pef1, Hspa13, Ddx51, Rfx3, Agtrap, Xpc, Dpp7, Zfp101, Pacrg, Maco1, Anapc15, Dpysl2, Nrdc,
Zfp248, Sys1, Nup133, Snrnp70, Zc3h7a, Gm42791, Ro60, Usp32, Ifitm1, Zmym3, Dgkq, Zfp687, Rps16, Yipf3, Npat, Tusc2, Hivep2, Srsf6, Smpd1, Pgd, Sdad1, Dclre1c, Rwdd1, Pdzd11, Dbnl,
Galnt18, Psmb2, Dgat1, Synj2, Helq, Kyat1, Osbpl3, Akr1e1, Klf3, Ppp4r3a, Plekhh1, Cirbp, Ubl4a, Chchd3, Gid4, Frmd4b, Gdi2, Ugdh, Fundc2, Ebag9, Hhex, Dhx16, Mta3, Sox4, Tmed7,
Tab3, Cntln, Becn1, Tcp11l2, Oat, Tram1, Tomm6, Micall2, Yars1, Atp7a, Agbl3, 2810408A11Rik, Rdh11, Tmem41b, Btbd7, Rag1, Pik3r2, Tcea2, Mxra8, Zfp426, Arel1, Lzts2, Ankrd13c, Exosc8, Ccbe1,
Copb2, Arhgap33, Pdia6, Rreb1, Ndel1, Ints3, Dcaf11, Appl1, Chd4, Fbxo46, Ndor1, Elp4, Sptbn4, Fancd2, Ebf2, Vps4a, Polr2i, Pknox1, Sesn2, Uqcrq, Pop7, Psmd1, Chd2, Cacna1g, Zbtb40,
Ogfod2, St8sia6, Zfp958, A330017A19Rik, Lrrc8a, Lyrm7, Cdkn2d, Lsm1, Tmem9, Man2b1, Spdl1, Nmd3, Lrrc45, Lrrc8b, Pinlyp, Fkbp8, Eloc, Hspa2, Pimreg, Esf1, Zfp157, App, Ctag2, Sesn3, Yap1,
Nudt3, Atp9b, Dcun1d3, Flywch1, Rps7, Nudt6, Unc45a, Wdr53, Copz1, Mpzl3, Mzt2, Mgme1, Creld2, Hspb8, Lypd10, Gm28041, Dpp8, Adgrl2, Mad1l1, Tmem229b, H2bc1, Xrn1, Tsfm, Haus5, Nrbp1,
Rpl36a, Zfp646, Bank1, Eif4e2, Idh3g, Tctn1, Epha7, Zc3h14, Vps4b, Slc30a4, Mrpl44, Paqr3, Pax5, Dynll1, Rmi2, Dlgap5, Tsc22d1, Utp15, Grsf1, Gm9978, Psmb6, Prdm4, Vps13b, Nf2, Eed,
Dnaja1, Sipa1l1, Pip4p1, Sap30bp, B3gat3, Oip5, Fgf9, Trf, Vps37d, Aspm, Mapkapk2, Ccdc172, Gtpbp3, Abt1, Hydin, Psmg3, Cep55, Chkb, Dact3, Unc50, Cdc40, Ift140, Samd4, Sumo2, Ncbp2as2,
Cnnm3, Ahi1, Mapkbp1, Tmc5, B230307C23Rik, Nkx3-2, Dtymk, Hmg20b, Vti1a, Cpsf4, Raver1, Iars1, Tspan15, Sgk3, B3galt4, Pgrmc2, Cipc, Pnkd, Ccdc62, Shld1, Tmem203, Slc31a1, Bub1, 2410002F23Rik, Rnmt,
Mycbp2, Srpra, Mrpl1, Ccdc9, Cenpo, Tbccd1, Dynlt1, Oxr1, Aldh1a3, Aagab, Dnaaf6, Rnf6, Thoc1, 2210016L21Rik, Ccdc25, Psmd5, Terf2, Cyfip1, Glo1, Mospd3, Nsrp1, Spred2, Psmf1, Ubxn4, Psph,
Zfp128, H2bw2, Mrpl17, Clba1, Ndufa7, Stx5a, Ruvbl2, Nthl1, Ssc5d, Vta1, Ss18, Strap, Baiap3, Gpam, Rock1, Haspin, Mrps10, Mybpc1, Chd9, Stard7, Mphosph8, Mfsd1, Smtn, Acbd5, Cdk5rap3,
2010315B03Rik, Srp19, Polr3b, Dop1b, Mms22l, Zbtb25, Rab21, Atraid, Wdr43, Coa6, Spata33, Defb30, Dixdc1, Fam72a, Pou4f1, Ubap1, Ltn1, Stk35, Atg5, Pinx1, Mib2, Trim37, Zfp667, Slc39a1, Palld,
Uros, Onecut2, Rfc4, Crtac1, Pank1, Tmem248, Fam169b, Atp2b2, 4933424G06Rik, 2210418O10Rik, Gan, Paqr8, Vps26a, Fam161a, Tssc4, Abcf2, Rchy1, Ciao2b, Fbxo45, Acvr1b, Eftud2, Sox11, Ckap2l, Mrpl42, Lamp1,
Tmem179b, Smc1a, Ctdspl2, Dars2, Tcam1, Hoxc5, Stmn2, Zfp1005, Ccpg1, Ccdc146, Eif2s1, Bcas2, Zbtb20, Btf3, Urgcp, Dnajb11, Gtf2a1, Tcaf1, Wdr70, Rundc3b, St13, Tm7sf2, Slc39a6, Gsta3, Tmprss7,
Ephb2, Cdc14b, Amotl2, Trub1, Riox1, Fam91a1, Mterf2, Tfap2c, Ahdc1, Rnf13, Arpp21, Rmnd5a, Rab11fip3, Mcmbp, Abcd3, Cic, Arl15, Pigh, Gm5617, H2-Ob, Suco, Bahd1, Coq4, Stk36, Grwd1,
Lias, Rec8, Cage1, Dcaf13, Zzz3, Bag4, Ddx21, Utp14b, Hmmr, Nfkbib, Cib1, Cwc27, Mkrn3, Clk4, Fut10, Ndufa12, Brf2, Osbpl1a, Metap1d, Armc10, Cbx5, Foxr1, Zfp748, Vcp, Snx8,
Smcr8, Atp5me, Zfp952, Prkacb, Zdhhc13, Pskh1, Ap2s1, Gga1, Ndufb10, Rpl27, Atf6, Uqcc3, Tbc1d8b, Alad, Ppfia3, Bloc1s6, Chek2, Vasp, Cnbp, Cep68, Fkbp15, Fmnl3, Eps15l1, Atp6v0b, Acad11,
Nbr1, Nfx1, Myocos, Mrpl46, Mau2, Spred1, Pxn, Ndufa11, Tmsb15b1, Wdr36, Homer1, Tsc2, Golim4, Tecr, Pdia4, Kbtbd3, Itpkc, Dnajb12, Tcerg1, Lemd2, Tmem217, Mtfr1l, Stt3a, Srm, Arl4a,
Mfsd12, 1700018B08Rik, Usp26, Spx, Zfp367, Mkrn2, Naf1, Msrb3, Psme3ip1, Tor1aip1, Kdm4c, B3galnt2, Cyren, Myl6, Ube2c, Eipr1, Tmx4, Pou2f1, Gcdh, Tap1, Ric8b, Cfap70, Arhgef12, Hspa5, Npr1,
Rprd2, Ifrd1, Ganab, Tex13b, Ubox5, Kmt2b, Vdac3, 4930447C04Rik, Zscan21, Renbp, 4933428M09Rik, Rpl34, Zc2hc1a, Prpf4, Zfyve1, Adipor2, Zc3h10, Fau, Cdkl5, Nr2c2, Dync2li1, Mtfr1, Park7, Tprg1l, Scg2,
Dctn4, Hdac5, Arrdc2, Pcdh10, Aph1c, Cnnm1, Mff, Glce, Miga2, Gramd2b, Emc4, Msh2, Litaf, Gtf3c3, Mrps30, Ccdc13, Tmem167b, Ercc1, Dnm3, Eif6, Dhrs11, Ints5, Ercc8, Ppp6c, Lmbr1,
Fpgt, Amot, Golgb1, Gtf2h4, Uba5, Coq8a, Taco1, Zkscan5, Zfp36l1, Zfp398, Xlr3c, C1d, Cdk16, Sf3b2, Six3, Pik3r3, Ralgps1, Tmem161a, Aspa, Mapk9, Cstf2t, Ddx42, Blmh, Acp2, Ankfy1,
Pmp22, Yif1b, Fam184a, Dmtf1, Fnip2, Relt, Pdxp, Nup88, Cilk1, Apmap, Bud23, Usp3, 4833439L19Rik, Cbln1, Ctnna3, Dok1, Hes1, Cdk8, Wdsub1, Rad51b, Kif1b, Bcs1l, Lrrc59, Cited4, Pxmp2,
Rnf113a2, Taf11, Itgb8, Sdr39u1, Qtrt2, H3-3a, Fancf, Tsc22d2, Rhpn1, Rpf1, Dnal4, Eif2ak2, Ssbp1, Glcci1, Ttll9, Sh2b1, AU040320, Med19, Vma21, Hsp90b1, Alkbh5, Vkorc1, Ighmbp2, Vps35, Nap1l3,
Tigd5, Rhobtb3, Zfp711, Bivm, Ehbp1, Creb3, Atp10a, Zfp707, Map2k1, Arhgap21, Ttbk2, Rasa4, Tapbp, Gm10720, Fbl, Mgat2, Ccdc15, Mocs3, Gpsm2, Ppp2r5b, Pdhb, Hmga1, Cdiptos, Guf1, Gphn,
Vgf, Rc3h2, Yju2, Grin2a, Tma16, Steap3, Far1, Jtb, Kptn, Top3a, Atp5f1e, Trim41, Crlf2, Cdca3, Map2k3, Gnpnat1, Smim14, Jmjd1c, Aff4, Cnot11, Arhgdia, Bod1l, Cd101, Lhx2, Rab9,
Zfp64, Metap1, Cfap97d1, Cyhr1, Ypel4, Nrxn2, Cmc2, Mrps12, Pex3, Nxt2, Tmem39a, Calr4, Rpn1, Vcl, Mlst8, Pnn, Haus3, Acaca, Rbm12, Gng3, Sufu, Get3, Atp5po, Fam221b, Lmbrd1,
Borcs6, Sin3a, Mob4, Nbeal1, Rab8a, Msmo1, Slc68a1, Usp9x, Ell3, Slc3a2, Hscb, Efcab6, Pde8a, Arfgap3, Prim1, Ddx41, Oma1, Tbc1d8, Dcp1a, Ddit3, Nop16, Mrpl38, Pam16, Fam222a, Zfp607b,
Uap1, Brd10, Enkd1, Slc52a2, Slc10a3, Insyn1, Srrt, Tpm2, Atxn3, Hsd17b14, Slc39a9, Ift38, Cab39l, Parp3, Gpr27, Gtf2f2, Zfp972, Rbm38, Wdr73, Clcn6, Tfdp2, Qpctl, Cep89, Pacrgl, Fmr1nb,
Tsg101, Ndufs7, Airim, Pheta1, Pole, Cttnbp2nl, Ahcyl1, Cd2ap, Timm17b, Prdm11, Mrpl37, Tmem115, Kif15, Fam170a, Ankle2, Fam76b, Zfas1, Tm2d2, Zfp719, Tiprl, Atp5f1b, Timeless, Wdr25, Hnrnpa2b1, Maged1,
Bach2, Stxbp1, BC051142, Dnajc8, Rsrc1, Zdhhc24, Prmt5, Pde6d, Ercc6l, Rab10, Zfp946, Nr1h2, Rnf139, H2ac4, Cdc20, Mapk7, Eif4ebp2, Junb, Snrpc, Tmpo, Dot1l, Spag6, Thap7, E2f1, Creb3l2,
Ggcx, Zfp446, Bdp1, Trib1, Errfi1, Arc, Mthfsd, Ston1, Zfp747, Coq9, H2-Q4, Supt5, Qtgal, Mier2, Emc2, Dicer1, Ell2, Sympk, Ifitm10, Mkrn1, Slc19a2, Lrriq3, Fastkd5, Slc2a8, Pnrc1,
Tspyl4, Abhd8, Fam222b, Mettl25b, Ogt, Cox6b2, Polr1f, Cstb, Shcbp1, Olig1, Shoc2, Micu2, Pip5k1a, Zdhhc16, Tepsin, Cnot1, Arhgap11a, Ska3, Zfp36, Cep70, Odc1, Thnsl1, Ppp3ca, Nop58, Fank1,
1700069L16Rik, Mpv17, Myh10, R3hdm1, Rpa3, Trpm2, Mrps11, Spty2d1, Mzt1, Slc25a19, Coq7, Gtpbp2, Selplg, Suz12, Rpl38, Prim2, Mapk1ip1, Tbc1d15, Wbp2, Mtdh, Mob3a, Ddx52, Cc2d1b, Klhl25, Brme1,
Coq10b, Ehd1, Sfswap, Recql4, Tnfrsf8, Btg1, Med20, Ube2u, Ddhd2, Emp3, Shpk, Appbp2, Parp11, Tbc1d10b, Cd276, Zmym4, Sack1d, Zmynd19, Egr2, Zfp865, H2ac22, Rngtt, Josd1, Mmachc, Wfs1,
Cnpy2, Nfkbiz, Dync2h1, Auts2, Tmco1, Taok3, Enpp5, Prr23a2, Poldip2, Nans, Trdv2-1, Tra2b, Dcbld2, Nkiras2, Slc52a3, Yju2b, Edrf1, Abi3bp, Cited2, Odf2l, Stat3, Trmt5, Cpox, Arhgef1, Prr19,
Pcp4l1, Mdh1b, Pip4k2c, Or8u3, Spop, Eif3e, Nufip1, Nop14, Ttc41, Dnaaf3, Kctd13, Tpbg, Mamdc4, Hirip3, Ncoa4, Gcat, Cdc23, Dyrk1a, Glipr1, Iqch, Tcf19, Terf1, Tspan4, Exoc4, Lin7c,
Tmem167, A930002H24Rik, Polr1g, 1700056E22Rik, Septin11, Eif3i, Dhx32, Mmab, Ogg1, Ap5z1, Supt20, Gfm2, Rps11, Slc25a16, Xpnpep1, Csde1, Chchd2l2, Mrpl18, Peg3, Dnaaf1, Nr4a3, H2ac1, Tril, Nxt1, Phb1,
Mbnl2, Lgals8, Senp3, Rp2, Galr3, Socs6, Tspyl2, Tlr3, Usp36, Lamb3, Foxo3, Anp32a, Atp6v0c, Selenow, Ncoa2, Slc35c1, Brinp2, Pigm, Asxl2, Jhy, Cct8, Dusp12, B230217C12Rik, Ahctf1, Trim45,
Hic2, Otub2, Pdcd2, Atp5pf, Ptbp1, Pcdh18, Rad51c, Skp1, Atg101, Syne4, Agtpbp1, Ppp2r2a, Usp15, Fam187b, Zfp277, Sacs, Nlk, Rpl17, Cfap221, Arhgap1, Azin1, Pigs, Csnk1g3, Csmd2, Piga,
Fxr2, Umps, Tcp1, Rpl12, Casp8ap2, P3h1, Kcnc2, Senp2, Ift122, Pik3r1, Atf4, Rps9, S100a2, Ccz1, Tpr, Arvcf, Unc79, Dnajc30, Aebp2, Nt5c2, Wrap53, Tnfaip3, Nyap1, Atf7ip2, Wdr31,
Vmac, Septin7, Klhdc10, Cope, Ccl25, Senp1, Cgn, Nr4a1, Hexa, Sbf2, Akap1, Ppp1r12a, Megf8, Rpl27a, Bmpr2, Med10, Cdc6, Prr23a1, Fkbp6, Pet117, Acat2, Mrpl33, Ndufa9, Rcan1, Zfp260,
Capn15, Gm43720, Dnajb3, Nrbf2, Lrrc57, Il9, Yipf2, Lin52, Plcl1, Bax, Cmip, Boc, Gins3, Mast4, Ppp6r3, Phrf1, Ggct, Zfp959, Ppp1r2, Metrn, Smarcd2, R3hdm2, Polr1has, Wdr77, Pex7,
Pan2, Ccdc50, Cdk11b, Dnmt1, Tspan5, Rnaseh2a, Gucd1, Smc3, Tmem9b, Kars1, Nit1, Irgq, Phldb2, H2ac23, Ccnl1, Zfand3, Gatb, Mrm3, Bcl2l12, Luc7l, Zbtb5, Rbks, Ireb2, Eapp, Chordc1,
P4hb, Lamtor1, Nemp1, Trip10, Dnttip2, Grk4, Fuca2, Klf16, Cdt1, Tmem256, Zfp526, Atp5if1, Wfdc3, Cdc5l, Rdh13, Mettl26, Dus4l, Prss36, Nop53, Cox4i1, Sptlc2, Cep350, Gstp1, Slc6a6, Sugp1,
Sar1b, Spag4, Ep300, Mcu, Sort1, Lrrc36, Tfcp2l1, Ambra1, Phf5a, Mttp, Ppp1r8, Usp47, Bag1, Mex3c, Mrpl41, Rita1, Rps28, Mob1a, Oxsr1, Fmn1, Lnpep, Trmo, Polr1b, Zfand5, Ift74,
Cenpw, Ccser1, Trpc1, Lingo2, Vezt, Gas2l1, Snn, Ankra2, Tmem67, Grip1, Tbp, Pwwp2a, Lyset, Nhp2, Sorl1, Kctd18, Gm29427, Aldh7a1, Nkapd1, Txndc16, Tmem245, Celf4, Slfn2, Alkbh7, Pcmtd2,
Tpp2, Ubxn11, Pnck, Glrx5, Zfp523, Atxn7l1, Dnhd1, Fahd1, Nob1, Rars1, Mpp2, Ybx1, Gemin6, Gorasp2, Adrm1, Tspan9, Fubp1, Mccc1, Vamp3, Bpgm, Zbtb3, Pdcd4, Pop1, Pik3c2a, Mrps33,
U2af1l4, Mlxipl, Cspp1, Tle3, Utp20, Kansl1, Enox2, Ampd2, Gm27021, Nwd1, Dctn5, Tmem184c, P2rx7, Cdk13, Mindy3, Nfix, Ube2a, Rab11b, Dazl, Lrrc14, Mepce, Tuba1b, Diablo, Gdap2, Mr1,
Gm28539, Themis, BC049762, Hltf, Plagl1, Klhl21, Cops7a, Txnrd1, Ptpn23, Cox7a2, Tmem154, Cep120, Asf1b, Scfd2, Ehmt1, Rspry1, Ginm1, Btbd10, Prelid3a, Triqk, Ddost, Aacs, Jup, Ssbp2, Srcap,
Phpt1, Pafah1b3, Cldn12, Gtf2h1, Tmtc3, Mycl, Dmac2, Map4k1, Nhlrc2, Lin7b, Odf2, Noa1, Inppl1, Lix1l, Ascc3, Aftph, Dnajc1, Fam216a, Lrrc58, Rps6ka5, Rpl8, Gabpa, Usp1, Nanos1, Stmn1,
Reep6, Atp6v1g2, Spata24, Tmco6, Lekr1, Cars1, Tmc6, Gatad2b, Ptpn11, Ccdc33, Otud1, Casz1, Wwp1, Lsg1, Eya3, Itgb3bp, Eps15, Usp28, Pla2g6, Ldlrap1, Virma, Osgepl1, H2ac25, Dipk2a, Golm2,
Sult1d1, Rnf121, Txlnb, Atg13, Dtl, Ccdc43, Arhgap19, Rprd1a, Armcx6, AI987944, Ube2b, Ift52, Trp53, Chka, Ddx39a, Chchd7, Tmx2, Gm6034, Wbp11, Trappc6a, Aox3, Utp18, Tmem156, Mtnd4l, Abhd16a,
Mpz, Ube2q1, Wasl, Slc35a1, Zbtb22, Zfp827, Slc25a5, Lamtor2, Eif4enif1, Erln, Atf7, Nsmce2, Golga1, Fam228b, Ppm1h, Sacm1l, Rsrc2, Dnajc14, Mon1b, Rmnd1, Pms2, Rbm44, Cycs, Zic1, Mtnd4,
Eaf1, Amd1, Pcbp1, Tmem33, Cry2, Sh3gl1, Gm20503, Tanc2, Ptgr1, Cpeb2, Nusap1, Sec24a, Trappc11, Trim13, Crkl, Eprs1, Zfp335, Zranb1, Septin6, Exoc7, Pou3f4, Prkdc, Rab1a, Mark3, Srprb,
Rfx2, Alyref2, Zscan20, Kcnab2, Arid4a, Birc5, Tdp2, Ccdc112, Mapre3, Eef1a1, Spats1, Rabgap1, Atf7ip, Dusp16, Gnl1, Ypel5, Mpc2, Ccdc134, Rrs1, Kdm2b, Zmpste24, Gpr156, Prkcsh, Gm9903, Atrnl1,
Cdk5, Camkv, Gapvd1, Slc25a13, Ska1, Zcchc2, Trmt10a, Rasgrp1, Rab6a, Taf1, Ap2a2, Atrip, Smg6, Gtf2b, Spmip7, Slc25a32, P2rx6, Rfesd, Ccdc66, Zfp11, Kdm8, Tsen2, Ccnh, Ccdc117, Slitrk6,
Suv39h2, Angel1, BC051019, Adad2, Slc5a6, Fxyd3, Aimp1, Calu, Gnpda1, Cfap210, Akap13, Pard3, Ptma, Ssr1, Hmox1, Ghitm, Smg7, Kat14, Wdr62, Tnfaip1, Tbc1d13, Rnf149, Rab5if, Gramd2a, Tmed9,
Gins1, Acot9, Zfpl1, Mtr, Ccsap, Fbxo31, Mxd4, Srsf4, Upb1, Zfp668, Ilkap, Ccdc77, Zbtb7a, Thap2, Smarcb1, U2af1, Dnajc11, Lrrc41, Robo1, Rab18, Pcm1, Tmem127, Cops5, Cpsf4l, Jam3,
Gtf3c2, Aen, Pierce2, Zfhx2, Bend4, Nubp2, Hs2st1, Psap, Aurkb, Trabd, Exosc9, Ola1, Iqgap3, Gfpt2, Mrpl12, Cox5a, Sugp2, Elmo2, Cox18, Tal1, Prdx2, Tpcn1, Ascl4, Lcmt1, Calm3,
Eif1ad, Ccdc6, Pcx, Ears2, Ift81, Zfp60, Cnih4, Pdk1, Terb1, Hells, Blm, Zfp622, Gm10722, Rab14, Galm, Tbc1d14, Rnf17, Zfp644, Ncoa7, Lrrc56, Eif4a2, E2f3, Rhbdd1, Wdr81, Mroh1,
Arfip1, Pnpla7, Yrdc, Qrsl1, Ablim1, Haus1, Mavs, Ankrd16, Pard6a, Atp5mc3, Ccnb2, Eif3f, Cdk10, Haus4, Ankrd9, Prrc2c, Lrsam1, Rab40b, Stag1, Washc2, Mien1, Alg10, Mrps2, Smim12, Dpy19l4,
Plxdc2, Inava, Commd9, Chmp5, Mapk8, Moap1, Wee1, Pde4dip, Dnm2, Dclre1b, Fbxw11, Ramac, Ddx24, Angpt1, Mrps24, Meis1, Srpk1, Zfp512b, Ficd, Ube2v2, Tada1, Kdm4d, Mlf1, Uvssa, Ccdc30,
Stard3, Pou3f3, Psma3, Eif2ak3, Nanos2, Grpel1, Abl1, Uhrf1, Dap3, Cct3, Pclo, Ndufa3, Gm6871, Dis3l2, Runx2, Cblc, Tuba3a, Cetn3, Chmp2a, Sephs1, Mrpl45, Zfp560, Dmrta1, Coa7, Plat,
Tnrc6b, Ythdf2, Hyal3, Chmp4b, Rplp1, Kif3c, Scamp3, Pphln1, Vmp1, Usp35, Ece1, Drc4, Trak2, Speer2, Stx4a, Dnajb6, AA474408, Cdc37l1, Arhgap39, Asah1, Sec62, Nup153, Sgta, Colgalt1, Nobox,
Nr1h3, Alg12, Utp14a, Kdm4b, Med9, Tfb1m, Usp19, Apobec3, Spag7, Prkn, Cdca7l, Ccdc73, Cdadc1, Myh14, Gtf2h3, Trav1, Ddb1, Cox7c, Ppp4r3b, Tnrc18, Gpatch8, Zfp408, Ephx4, Sod1, Crot,
Mettl16, Snupn, Rbm4, Mmp1a, H2-M3, C1qbp, Atxn2l, Tfpt, Rab5b, Peli1, Arhgap45, Mok, Tmem218, Txndc12, Osbpl9, Slc16a3, Derl2, Champ1, Gm9958, Fbxo33, Ddhd1, Gm527, Kif7, Cdo1, Fuca1,
Sh3gl2, Xrcc5, Kpna2, Fnbp4, Ppp1r7, Mrpl13, Ttc32, Scml4, Nubpl, Cracr2a, Ttc39d, Pycr1, Padi3, Dusp5, Kifc2, Dym, Orc5, Rnasek, Cntrob, Ccdc17, 1810024B03Rik, Cyth2, Ctnnb1, Pjvk, Tpst1,
Prr11, Mid2, Tm9sf4, Prpf18, Gapdh, Ap3d1, Hmgxb3, Fdx2, Tbce, Ube2d3, Zpr1, Fam193a, Rpl22, Slc25a28, Cmklr1, Slc25a53, Prkab2, Ndufa5, Lig4, Prpf8, Msx1, Zfp472, Slc35e2, Zfp712, Uvrag,
Dnase1l3, Ptov1, Clpb, Lmbrd2, Oga, Dusp19, Sclt1, Smdt1, Noazfp, Tmcc2, Slc39a13, Styxl1, Armc6, Nadk, Zswim8, Stoml2, Ctdnep1, Gm10644, Parpbp, Herpud2, Rpl41, Dip2b, H2ac20, Uqcrfs1, Cox14,
Nup35, Tas1r1, Abca1, Rps6, Hap1, Mios, Lysmd4, Pmaip1, Zfp956, Hey2, Cpsf6, Foxd2, Sez6l2, Stpg1, Gpank1, Slc16a4, Gk, Ice2, Taf7, Rexo5, Abcc5, Atf6b, Nlrp4c, Prkci, Tex30,
Prpf38a, Ubald2, Sec23ip, Brsk2, Trim35, Dpf1, Vps28, Sec24c, Slc38a12, Eif5a2, Nfatc3, Ifi44, Selenoh, Hdac1, Coq2, Bscl2, Rprd1b, Klhl12, Fuz, Tbc1d1, Otud5, Khdc4, Smyd1, Hif1a, Ropn1l,
Rev3l, Rpl22l1, Rorc, Kdf1, Tex10, Kri1, Spata7, Zfp455, Phf13, Ubr5, Rad9a, Serpinb2, Prickle1, E2f7, Dnai3, Agpat1, Zfyve16, Mrps27, Brca2, Pnpla6, Shkbp1, Apbb2, Nol6, Zfp960, Srf,
Fkbpl, Hook1, Ormdl2, Sertad3, Mid1, Map3k11, Fh1, Lactb2, Sf3a2, Arl6ip6, Tdrkh, Ranbp2, Nab1, Recql, Msl3l2, Armh3, Mapk14, Eef1d, Mfn2, Ap1g1, Pmf1, Arrdc4, Surf2, Iws1, Cggbp1,
Fam124b, Apoo, Pogz, Cd3g, H2bc4, Sema6d, Mef2a, Plag1, Sema4f, Zfp729b, Phtf2, Dst, Wnk1, Aldh18a1, Timm22, Cep95, Atad5, Larp7, Krcc1, Rps3a1, Bicd2, Cdon, Cfap54, Ncln, Fhl3,
Ext2, Ciapin1, Gtf2e1, Farsb, Polr2h, Pxk, Atp6v0a2, Abhd17a, Btbd6, Xpr1, Plxna3, Zfp738, Nsun5, Zfp61, Zfp1, Odr4, Zswim3, Atf2, Ddx4, Cecr2, Bcl2l11, Gtf2f1, Nars2, Pan3, Rnf44,
Abhd10, Cntrl, Cetn2, Ppt2, Rps2, Tle4, Rps6ka2, Actr3, Cog5, Tmem120b, Lrguk, Dcakd, Uqcrh, Ddx54, Lin9, Slc25a39, Snrpd3, Sos1, Yeats2, Secisbp2, Gm43738, Ckb, Cmtm6, Mthfr, Clec18a,
Pgm3, Cep131, Osgin2, Wdr45b, Hsf2, Tbc1d22a, Qki, Ipo11, Dguok, Vps72, Atp6ap1, Rab3a, Nup188, Puf60, Lclat1, Fbxl3, Map2k6, Setx, Mmut, Kmt2d, Cep63, Taf15, Bmf, Glul, Rapgef2,
Ptk2, Tigd3, Ssu72, Atad3a, Ints6, Poc5, Usp5, Nlrp14, Lztr1, Tle6, Mrpl14, Parg, Psat1, Gys1, Exosc7, Pex11a, Pvr, Cbfa2t2, Rnf4, Anks1, N4bp1, Gpr173, Czib, Clstn3, Rasef,
Nolc1, Ggps1, Micos13, Pim3, Rasd2, Blvrb, Tbc1d32, Acad9, Rbck1, Prdx4, Fkbp3, Dhps, Celsr3, Cops6, Micos10, Kansl2, Mnt, Sik1, Magt1, Fgfr1op2, Bloc1s5, Rbm47, Fth1, Pdpk1, Sppl3,
Rfx5, Cdkn1c, Itpkb, Rbm14, Trappc2b, Arl4d, Nptx2, Prpf31, Wdr90, Amz2, Hmgcr, Cryzl1, Nlgn2, Aptx, Ppfia2, Sned1, Rnf41, Cables2, Pigf, Rbsn, Tubb5, Dnajc9, Rpusd1, Ctnnal1, Hdac6,
Gpatch3, Rnf11, Kctd2, Rap2a, Fyn, Ptp4a1, Crem, Arrdc3, Cnpy3, Mideas, Proser1, Zcrb1, Zfand4, Wdfy1, Recql5, Tmem170b, Cdca8, Aff1, Pmm1, Sertad1, Plaa, Bod1, Akt3, Hectd3, Cnksr3,
Gbf1, Megf9, Polr2e, Elp5, Cypt4, Fpgs, Wdr1, Nol11, Tmem165, Lyrm1, Use1, Espn, Myh9, Rheb, Atp6ap2, Ing1, Tomm40, Siva1, Eeig1, Cops3, Zbtb11, Lonp2, Gm28043, Washc3, Npc2,
Nr6a1, Prr14, Msh6, Sub1, Sec22c, Mrpl32, Atosb, Kif2c, Exoc8, Zfp598, Mrpl48, Nlgn3, Cep78, Cnot12, Hat1, Rxfp3, Akap9, Inafm2, Sra1, Klhl31, Ankrd39, Rbm4b, Cdc34, Zfp820, Hnrnph3,
Patl2, Cd63, Sp3, Usp44, Zfp174, Map1lc3b, Nptn, Mat2a, Mnmip1, Gnas, Atg4b, Yipf5, Or2l13, Bub1b, Tm9sf3, Mov10l1, Scd1, Ybx2, Scyl2, Slc38a9, Bin3, Plxnb2, Gm28047, Slc1a4, Snapc5,
Baz2b, Rnf224, Cmtr2, Nipsnap3b, Pet100, Gak, H2bc3, Efhc2, Ptpn9, Txnl1, Wbp1, 6820408C15Rik, Nudt9, Ddx56, Lgals3bp, Commd1, Mtmr14, Epb41l4b, Dnajc2, Zbtb21, Rptor, Nme2, Gm973, Clk3, Cdip1,
Atg7, Dmrtc2, H2-Q6, Tor1aip2, Pnldc1, Vcpkmt, Dut, Tnpo3, Vps29, Get4, Kifc1, Pias3, Exo5, Trav13-5, Aktip, Ppp1r12c, Prodh, Rsu1, Sdhc, Phospho1, Fzd2, Rps15, Ddx23, Zscan10, Tmem270,
Lmnb2, Hinfp, Zfp691, Pcsk4, Dcaf7, Efcab7, Gata2, Rrp1b, Tmem198, Lrrc1, Rbm42, Zfp180, Prkx, Cr1l, Atp5pb, Gtf2i, Dusp23, Ube2j2, Hpca, Fdx1, Lmo1, Ufsp1, Tmem45a, Hsd17b12, Zfp13,
H1f2, Chsy1, Rpl35, Rbm15b, Ttc19, Ptrh2, Uchl1, Thumpd3, Alg14, Rplp0, Mettl9, Lbh, Grn, Fbxo38, Bbs9, Fzr1, Mospd2, Ttc1, Pus1, Celf1, Adat1, Ncbp2, Taf13, Eno1, Lins1,
Gm20390, Tst, H1f1, Traf2, Mettl27, Ube2f, Fam76a, G3bp1, Zcchc17, Eml6, H2ac13, 1600014C23Rik, Zfp729a, Ppp2r2d, Ube2w, Dbp, Vps26b, Rpl7a, Tprn, Atp7b, Zfp580, Nipa2, Lactb, Haus6, Ensa,
Sema6c, Fastkd2, Sec13, Cldnd1, Acot8, Rassf7, Huwe1, Drg2, Tcp11x2, Hnrnpr, Tspan31, Ndrg1, Mipep, Mrpl52, Echs1, Agbl5, Vps18, Vma22, Htra2, Ttc17, Sbds, Chst12, Nrxn1, Csnk1g2, Nmrk1,
Zbtb1, Grb2, Atp5f1d, Tmem106c, Elavl1, Hsdl2, Cdc26, Klf9, Ift27, Trp53bp1, Prkd2, Mtmr4, Pdcl, Abcb8, Ugp2, Pfas, Aurkaip1, Rab33b, Sde2, Pdp1, Fam53a, Hlf, Klf10, Stag3, Slc25a15,
Smurf1, Usp39, Calm2, Tlx2, Vrk3, Il6st, Hgs, Gcc1, Ninl, Il11ra1, Fam117a, Rbm48, Fam111a, Espl1, Morn1, Rbm26, Tsr1, Pik3c3, Prdx1, Pi4k2a, Fbxo34, Pebp1, Inip, Trim68, Mid1ip1,
Gna12, Bahcc1, Shfl, Cenpn, Ufd1, Mgat1, Syt5, Ankrd54, Bcas3, Commd8, Nat9, Midn, Trip12, Etfb, Tcf12, Kdm1a, Josd2, Ddb2, Polr2k, Hmgb3, Odad1, Ilf3, Twf1, Ik, Usp16,
Kif11, Xab2, Arl8b, Gdf9, Vcpip1, Btbd9, Fam20b, Cmss1, Prdm10, Cenpb, Tbc1d10a, Cnot7, Eif3b, Zfp617, Frat2, Rfx1, Ccndbp1, Cops8, Ap2m1, Mpp7, Tdp1, Serhl, Pkm, Klf13, Rpa1,
Pitpnb, Tmem94, Ints12, Alg13, Serpind1, Ints7, Serpine1, Zfp975, Etf1, Fut2b, Serbp1, Zfp300, Map1lc3a, Polr2d, Zfp1006, Shc1, Cdk19, Rnf146, Stxbp5l, Lrrc40, Malsu1, Or51ag1, Atad2b, Tedc1, Dnajc16,
Plbd2, Ccdc159, Stac2, Osbp, Gatc, Egr1, Nus1, Eif2d, Ppp4r4, Rfwd3, Ahnak2, Ldlr, Pdha1, Isl2, Pxmp4, Ccnb3, Ubn1, Galk2, Tnfaip8l1, Gpc1, Gtf3c1, Mrpl16, Ankrd37, Bmp2k, Zkscan3,
Cep44, Fzd7, Smad7, Ldha, Slc38a6, Ptcd1, Zfp39, Tmem205, Sidt2, Tank, Smad6, Med24, Cyb5b, Immt, Angptl4, Ube2g2, Lmtk3, H2-T22, Spag16, Slc43a2, Mtf2, Zfp558, Rnf122, Ncbp3, Mrpl10,
Slc4a2, Cap1, D8Ertd738e, Ccdc196, Canx
